# PE/CA-PJ34 (Clone C12)

Organism: Homo sapiens
Source: Enrichr library DepMap CRISPR GeneDependency CellLines 2023
Set type: genes whose CRISPR knockout reduces the fitness of a cancer cell line
Resource: https://depmap.org/

Genes (395):
AARS2 ACACA ACTR5 ADAT2 ADAT3 AIFM1 AKR1B15 ALG10 ALG8 ALX3 AMBRA1 AMY2A ANAPC13 ANKRD49 AQP7 ARF1 ARF6 ARHGAP27 ASCC3 ATP5ME ATP5MG ATP5PO ATP6V0E1 ATPAF2 ATXN10
AURKAIP1 AVPR1A BAG6 BCS1L BET1 BIRC6 BRAT1 BRI3 C12orf56 C17orf58 C18ORF21 C1D C1QBP C9orf78 CAMLG CAND1 CCDC12 CCDC51 CCDC93 CCP110 CD2BP2 CDC42SE1 CDKN2AIP CENPO CENPP
CENPU CEP131 CEP135 CEP295 CEP43 CEP55 CEP57 CEP85 CHCHD3 CHD8 CHST8 CIRSR CKAP2 CLPB CLUH COA3 COA6 COASY COQ2 COX6C COXFA4 CPAMD8 CPAP CSDE1 CUL2
CWC25 CYB5B CYC1 DCP2 DDA1 DDX19A DDX28 DERL2 DHX29 DHX30 DIAPH1 DNAJA1 DNLZ DOLK DPPA5 EDF1 EEFSEC EFR3A EGFR EHMT2 ENO1 ENSA ERBB2 ERBB3 EXOC2
EXOC4 EXT1 EXT2 EXTL3 FAM91A1 FARS2 FIS1 FLII FLRT1 GAB1 GATC GCN1 GET1 GFM1 GLMN GLRX5 GMNN GNA11 GOLGA8N GPI GPR137 GRHL2 GRK2 H2AC7 H2AC8
H2BC3 H3C11 H3C3 HAPLN2 HAX1 HCCS HK2 HNRNPA1 HNRNPA1L2 HSD17B10 HSF1 HSPA13 HSPA14 HTRA2 IER3IP1 IMMP2L IMMT IMPDH2 INO80C INTS10 INTS14 INTS15 IQGAP1 JMJD6 KCNJ4
KDM8 KDSR KEAP1 KMT2D KNTC1 KRT33A KRT72 KRTAP10-1 KRTAP19-3 KRTAP19-8 KRTCAP2 LAGE3 LARP4 LARS2 LEMD2 LENG1 LGALS9 LGALS9B LIN54 LLPH LMNA LRRC37A3 LRRC37B LST1 MAEA
MCIDAS MED10 MED7 METTL1 MIX23 MOG MPHOSPH8 MPRIP MRE11 MRPL12 MRPL14 MRPL15 MRPL16 MRPL17 MRPL18 MRPL19 MRPL22 MRPL23 MRPL24 MRPL28 MRPL3 MRPL46 MRPL47 MRPL50 MRPL51
MRPL9 MRPS15 MRPS17 MRPS18B MRPS18C MRPS25 MRPS26 MRPS27 MRPS28 MRPS30 MRPS31 MRPS33 MRPS35 MRPS6 MSL1 MTCH2 MTIF2 MTRF1L MTX2 MYBL2 MYRF NACA2 NAF1 NARS2 NDUFA13
NDUFA5 NDUFB2 NDUFB4 NDUFC1 NDUFS2 NEURL4 NFE2L3 NFKBIE NKAPD1 NME6 NOS1AP NOSIP NPAS4 NR2C2AP NSMCE2 NSMCE4A NSUN4 NUP35 NUSAP1 NUTM2A OR7G2 ORC3 OST4 OTUB1 OTUD5
PABIR1 PALB2 PARS2 PCNT PCNX3 PCSK9 PDE12 PDIA3 PDSS1 PINX1 PLEKHM1 PNISR PNKP POC1A POLG POLR1G POM121 PPA2 PPME1 PRAMEF18 PRDM10 PRKRIP1 PROCA1 PRRC2A PSMD10
PSMG1 PTBP1 PTCD1 PTGES3 PTPRF PYM1 PYURF QRSL1 RANBP1 RARS2 RASA4 RBFA RBM10 RBM5 RBSN RCC1L RELA REV1 RFC1 RHBDF1 RILP RNF168 RNF25 RPRD1B RPUSD4
RRP36 RTTN SCNM1 SEMA3F SEPSECS SFTA2 SKIC2 SLC25A26 SLC25A28 SLC25A46 SLC39A10 SLC4A5 SMIM3 SNRNP48 SOWAHC SOX9 SPECC1L SREBF1 SRRM2 SRSF9 SSBP1 STARD7 STRIP1 STX4 SVBP
TAC3 TACC3 TAF1D TAFAZZIN TBC1D10C TBL1XR1 TCERG1 TEDC1 TEFM TEN1 TENT4B TFAP4 THAP12 THOC6 TIAL1 TIGD3 TIMM17A TIMM8A TMEM11 TMEM130 TMEM165 TMEM167A TMEM242 TMSB10 TMT1A
TNNT2 TNPO1 TOM1 TOMM6 TOR2A TRIM43 TRIP13 TRMT61A TRNAU1AP TTLL5 TUBD1 TUBE1 TUFM TWNK TXNRD1 UBA5 UBA6 UBE2V1 UBE3D UBIAD1 UBR5 UCHL5 UFM1 UQCR10 UQCRQ
USE1 VCPIP1 VEZT VOPP1 VPS52 WWTR1 XRCC4 XYLT2 YJEFN3 YME1L1 ZC3H13 ZCCHC7 ZER1 ZFC3H1 ZNF236 ZNF526 ZNF593 ZNF689 ZNF91 ZW10
